Organism: Homo sapiens
Source: Enrichr library Rummagene kinases
Set type: gene sets mined from supplementary tables of open-access papers
Resource: https://rummagene.com/

Genes (12):
SHC1, EGF, BCAR1, NCK2, CBL, EGFR, NUP62, GAB1, EPS8, HBEGF, GRB2, RPS6KA5

Gene set: PMC2908611-pone.0011712.s008.xls-Gene names-EGFR EGFR
Study: PMC2908611
